# Zygotic genome activation (ZGA)

Organism: Homo sapiens
Source: Harmonizome dataset Reactome Pathways 2024
Set type: pathway
Association: protein-pathway associations from curated pathways
Measurement: association by literature curation

Genes (17):
LEUTX DPPA2 TUT4 TPRX1 KDM4E TP53 DUX4 TEAD4 DUXB DPPA4 TUT7 CREBBP DUXA YAP1 EP300 TPRX2 ZSCAN4

Link: https://reactome.org/PathwayBrowser/#/R-HSA-9819196
